Organism: Homo sapiens
Source: miEAA, NPInter precursor

microRNAs (1):
hsa-mir-320a

microRNA set: ATF7IP
